Organism: Xenopus laevis
Source: Gene Ontology annotations
Aspect: molecular function
Evidence codes: IEA electronic annotation

Genes annotated directly (2):
- gpi.L: enables, IEA
- gpi.S: enables, IEA

GO term: glucose-6-phosphate isomerase activity
Catalysis of the reaction: alpha-D-glucose 6-phosphate = beta-D-fructose 6-phosphate.
Identifier: GO:0004347
Parent terms: is a intramolecular oxidoreductase activity, interconverting aldoses and ketoses
